Organism: Sus scrofa
Source: Gene Ontology annotations
Aspect: biological process
Evidence codes: IEA electronic annotation

Genes annotated directly (3):
- SLC35D2 (solute carrier family 35 member D2): involved in, IEA
- SLC35D1 (solute carrier family 35 member D1): involved in, IEA
- Q15B89: involved in, IEA

GO term: UDP-N-acetylgalactosamine transmembrane transport
The directed movement of UDP-N-acetylgalactosamine into, out of or within a cell, or between cells, by means of some agent such as a transporter or pore. UDP-N-acetylgalactosamine is a substance composed of N-acetylgalactosamine, a common structural unit of oligosaccharides, in glycosidic linkage with uridine diphosphate.
Identifier: GO:0015789
Parent terms: is a pyrimidine nucleotide-sugar transmembrane transport
